microRNA set: AGGUGCU
Species: Mus musculus
Database: miEAA, miRBase Seed family mature

microRNAs (1):
- mmu-miR-6929-3p
